# Macrophage, Vocal cord, Laryngeal Squamous Cell Carcinoma

Organism: Homo sapiens
Source: CellMarker 2.0
Tissue: Vocal cord
Condition: Laryngeal Squamous Cell Carcinoma

Marker genes (1):
- APOC1 (apolipoprotein C1): experiment (PMID 32638385)

Cell Ontology: CL:0000235
Papers: Cellular heterogeneity landscape in laryngeal squamous cell carcinoma. International journal of cancer 2020 (PMID 32638385)
